# ZNF274

Organism: Homo sapiens
Source: miEAA, miRTarBase mature

microRNAs (21):
hsa-miR-4524b-3p, hsa-miR-4764-3p, hsa-miR-4659b-5p, hsa-miR-7112-3p, hsa-miR-520a-5p, hsa-miR-1228-3p, hsa-miR-3176, hsa-miR-1324, hsa-miR-1250-3p, hsa-miR-525-5p, hsa-miR-3922-3p, hsa-miR-4659a-5p, hsa-miR-6765-3p, hsa-miR-4716-5p, hsa-miR-153-5p, hsa-miR-483-3p, hsa-miR-197-3p, hsa-miR-4711-5p, hsa-miR-5590-5p, hsa-miR-4776-3p, hsa-miR-3180-5p
